# histone H3 methyltransferase activity

Organism: Gallus gallus
Source: Gene Ontology annotations
Aspect: molecular function
Evidence codes: IBA biological aspect of ancestor; IEA electronic annotation

Catalysis of the reaction: S-adenosyl-L-methionine + a histone H3 = S-adenosyl-L-homocysteine + a methylated histone H3. Histone methylation generally occurs on either an arginine or a lysine residue.

Genes annotated directly (1):
- SETD7 (SET domain containing lysine methyltransferase 7): enables, IBA; IEA

Genes annotated directly: enables, IEA (4):
ASH1L DOT1L EHMT1 MECOM

Further genes annotated to more specific terms (26):
SETD1A SETDB1 SETD2 EZH1 SUV39H2 JARID2 WHSC1L1 KMT2D PRDM16 SMYD3 SMYD5 SMYD2 EZH2 PRDM2 KMT2A METTL23 SETD4 PRDM8 SETDB2 LOC107050768 NSD1 SETBP1 SMYD1 KMT2C SETD5
WHSC1

Identifier: GO:0140938
Synonyms: histone H3 methylase activity
Parent terms: is a histone methyltransferase activity
Child terms with annotated genes: histone H3K79 methyltransferase activity (1); histone H3R17 methyltransferase activity (1); histone H3K4 methyltransferase activity (13); histone H3K9 methyltransferase activity (10); histone H3K36 methyltransferase activity (9); histone H3K27 methyltransferase activity (4)
